# clathrin light chain binding

Organism: Candidozyma auris
Source: Gene Ontology annotations
Aspect: molecular function
Evidence codes: IEA electronic annotation

Binding to a clathrin light chain.

Genes annotated directly (1):
- B9J08_003069: enables, IEA

Identifier: GO:0032051
Parent terms: is a clathrin binding
